Gene list: Cyp2D6 Polymorphism
Species: Homo sapiens
Database: Harmonizome dataset DisGeNET Gene-Disease Associations
Link: https://www.disgenet.org/browser/0/1/0/C3203671
Set type: disease
Association: gene-disease associations curated from genetic association studies
Measurement: genetic association by data aggregation from genome-wide association and other genetic association studies

Genes (7):
CYP3A4, CYP2D7, CYP2D6, PRL, CYP2B6, CYP1A1, ACHE
